BCKDHA (Homo sapiens): relations recorded in curated interaction databases

BCKDHA interacts with AARS2 (BioGRID) [PMID 34079125]; ACAA2 (BioGRID) [PMID 33961781]; ACBD3 (IntAct) [PMID 23572552]; ADCYAP1 (BioGRID) [PMID 33961781]; AGPS (BioGRID) [PMID 31536960]; AK4 (BioGRID) [PMID 33961781]; AMACR (BioGRID) [PMID 33961781]; APOE (BioGRID) [PMID 31536960]; ARMCX3 (BioGRID) [PMID 31536960]; ASPH (BioGRID) [PMID 31536960]; ATOH1 (BioGRID) [PMID 27542412]; ATP2A2 (BioGRID) [PMID 31536960]; ATP5F1A (BioGRID) [PMID 27499296]; ATP5F1B (BioGRID) [PMID 31536960]; ATP5F1C (BioGRID) [PMID 31536960]; ATP6V1B2 (BioGRID) [PMID 31536960]; ATP6V1E1 (BioGRID) [PMID 31536960]; AUH (BioGRID) [PMID 31536960, 32877691]; BCKDHB (BIND/IntAct/DIP/BioGRID) [PMID 10745006, 12902323, 15166214, 15576032, 17098196, 28514442 and 1 more]; BCKDK (IntAct/BioGRID) [PMID 17353931]; BMP2 (BioGRID) [PMID 33961781]; BOLA1 (BioGRID) [PMID 27499296]; BRD1 (BioGRID) [PMID 31753913]; BRPF3 (BioGRID) [PMID 31753913]; CA6 (BioGRID) [PMID 33961781].
BCKDHA interacts with CANX (BioGRID) [PMID 31536960]; CCDC90B (BioGRID) [PMID 32877691]; CCNF (BioGRID) [PMID 36114006]; CDK8 (IntAct/BioGRID) [PMID 32707033]; CEP135 (IntAct) [PMID 35709258]; CGA (BioGRID) [PMID 33961781]; CISD3 (BioGRID) [PMID 27499296]; CLPP (BioGRID) [PMID 31056398, 32628020]; COQ10B (BioGRID) [PMID 27499296]; COQ5 (BioGRID) [PMID 27499296]; COQ6 (BioGRID) [PMID 27499296]; CORO1C (BioGRID) [PMID 31536960]; COX4I1 (BioGRID) [PMID 31536960]; COX5A (BioGRID) [PMID 31536960]; COX6C (BioGRID) [PMID 31536960]; COX7A2 (BioGRID) [PMID 31536960]; COX7C (BioGRID) [PMID 31536960]; CPT1A (BioGRID) [PMID 31536960]; CS (BioGRID) [PMID 34079125]; CUL3 (IntAct/BioGRID) [PMID 21145461]; CYB5B (BioGRID) [PMID 31536960]; CYC1 (BioGRID) [PMID 31536960]; DHRS4 (BioGRID) [PMID 27499296]; DLD (BioGRID) [PMID 31536960]; DNAJB13 (BioGRID) [PMID 33957083].
BCKDHA interacts with EEF2 (BioGRID) [PMID 31536960]; EMC2 (BioGRID) [PMID 31536960]; EMC4 (BioGRID) [PMID 31536960]; EMC8 (BioGRID) [PMID 31536960]; EPHA1 (IntAct/BioGRID) [PMID 35384245]; EPHA3 (IntAct/BioGRID) [PMID 35384245]; FAHD1 (BioGRID) [PMID 33961781]; FAM136A (BioGRID) [PMID 27499296]; GABARAP (IntAct) [PMID 20562859]; GABARAPL1 (IntAct) [PMID 20562859]; GATD3 (BioGRID) [PMID 32877691]; GCAT (BioGRID) [PMID 33961781]; GRPEL1 (BioGRID) [PMID 31536960]; HADHA (BioGRID) [PMID 31536960]; HADHB (BioGRID) [PMID 31536960]; HDAC6 (IntAct/BioGRID) [PMID 26496610]; HEY1 (BioGRID) [PMID 33961781]; HINT2 (BioGRID) [PMID 32877691]; HMOX2 (BioGRID) [PMID 31536960]; HNF4A (BIND) [PMID 14988562]; HOXB1 (BioGRID) [PMID 33961781]; HSD17B8 (BioGRID) [PMID 33961781]; HSPD1 (IntAct/BioGRID) [PMID 29568061]; IL25 (BioGRID) [PMID 33961781]; IMMP2L (IntAct/BioGRID) [PMID 31617661].
BCKDHA interacts with IMMT (BioGRID) [PMID 31536960]; KIF14 (BioGRID) [PMID 31586073]; LACTB (BioGRID) [PMID 31536960]; LIN28A (IntAct) [PMID 34816099]; LONP1 (BioGRID) [PMID 31536960]; LRPPRC (BioGRID) [PMID 31536960]; LRRC59 (BioGRID) [PMID 31536960]; LTK (IntAct/BioGRID) [PMID 35384245]; LYRM4 (BioGRID) [PMID 27499296]; MANF (IntAct/BioGRID) [PMID 30021884]; MAX (BIND) [PMID 12808131]; METTL17 (BioGRID) [PMID 32877691]; MGST3 (IntAct/BioGRID) [PMID 29568061, 31536960]; MICOS10 (BioGRID) [PMID 31536960]; MRM1 (BioGRID) [PMID 29568061]; MRPL23 (BioGRID) [PMID 33961781]; MRPS24 (BioGRID) [PMID 33961781]; MRPS30 (BioGRID) [PMID 33961781]; MT-CO2 (BioGRID) [PMID 31536960]; MTCH2 (BioGRID) [PMID 31536960]; MTRF1 (BioGRID) [PMID 32877691]; MTRF1L (BioGRID) [PMID 32877691]; MYC (BIND) [PMID 12808131]; NDUFA8 (BioGRID) [PMID 31536960]; NDUFAF4 (BioGRID) [PMID 27499296].
BCKDHA interacts with NDUFB8 (BioGRID) [PMID 31536960]; NDUFS1 (BioGRID) [PMID 31536960]; NDUFS2 (BioGRID) [PMID 31536960]; NDUFS3 (BioGRID) [PMID 27499296, 31536960]; NDUFS5 (BioGRID) [PMID 31536960]; NDUFS7 (BioGRID) [PMID 31536960, 33961781]; NDUFS8 (BioGRID) [PMID 31536960]; NDUFV1 (BioGRID) [PMID 31536960]; NDUFV2 (BioGRID) [PMID 31536960]; NIPSNAP1 (BioGRID) [PMID 31536960]; NIPSNAP3A (BioGRID) [PMID 33961781]; NIPSNAP3B (BioGRID) [PMID 33961781]; NNT (BioGRID) [PMID 31536960]; NR2C2 (BioGRID) [PMID 30463901]; NSUN6 (IntAct/BioGRID) [PMID 30021884]; ONECUT1 (BIND) [PMID 14988562]; OXCT2 (BioGRID) [PMID 27499296, 33961781]; P4HA1 (BioGRID) [PMID 31536960]; PDGFRA (IntAct/BioGRID) [PMID 35384245]; PDHA1 (BioGRID) [PMID 31536960, 34079125]; PDHB (BioGRID) [PMID 31536960]; PDK1 (IntAct/BioGRID) [PMID 29568061]; PHB1 (BioGRID) [PMID 27025967, 31536960]; PHB2 (BioGRID) [PMID 31536960]; PHIP (BioGRID) [PMID 31753913].
BCKDHA interacts with PLEKHA4 (BioGRID) [PMID 31091453]; PMPCB (BioGRID) [PMID 32877691]; POLB (IntAct/BioGRID) [PMID 26186194, 28514442, 33961781]; POLL (IntAct/BioGRID) [PMID 27173435]; POR (BioGRID) [PMID 31536960]; PPM1K (IntAct/BioGRID) [PMID 26186194, 27499296, 27880917, 28514442, 33961781]; PPP6C (IntAct/BioGRID) [PMID 28330616]; PREX1 (BioGRID) [PMID 35831314]; PRKN (BioGRID) [PMID 35256949, 35509820]; PTEN (BioGRID) [PMID 21532586]; PTPN11 (IntAct) [PMID 35384245]; QPRT (BioGRID) [PMID 31536960]; RAB5IF (BioGRID) [PMID 31536960]; RCC1L (BioGRID) [PMID 33961781]; RCN2 (BioGRID) [PMID 31536960]; ROR1 (IntAct/BioGRID) [PMID 35384245]; S100A2 (BioGRID) [PMID 33961781]; S100A4 (BioGRID) [PMID 33961781]; SCYL3 (IntAct/BioGRID) [PMID 32707033]; SIRT4 (IntAct) [PMID 25525879]; SLC25A10 (BioGRID) [PMID 33961781]; SMARCA2 (BioGRID) [PMID 31753913]; SP100 (BioGRID) [PMID 31753913]; SPATA20 (BioGRID) [PMID 27499296]; SPRTN (BioGRID) [PMID 33567341].
BCKDHA interacts with SPRYD4 (BioGRID) [PMID 27499296]; SQOR (BioGRID) [PMID 31536960]; SUGCT (BioGRID) [PMID 27499296]; TAFAZZIN (BioGRID) [PMID 33961781]; TCF25 (BioGRID) [PMID 33961781]; TMEM25 (BioGRID) [PMID 33961781]; TNS2 (BioGRID) [PMID 27432908]; TOMM40 (BioGRID) [PMID 31536960]; TOMM5 (BioGRID) [PMID 31536960]; TRAP1 (BioGRID) [PMID 34079125]; TRIM33 (BioGRID) [PMID 31753913]; TRIM43 (BioGRID) [PMID 33961781]; TRIM67 (BioGRID) [PMID 36215168]; TRMT61B (IntAct/BioGRID) [PMID 29568061]; TRMU (BioGRID) [PMID 33961781]; TUFM (BioGRID) [PMID 31536960]; UQCRC1 (BioGRID) [PMID 31536960]; UQCRC2 (BioGRID) [PMID 31536960]; UQCRFS1 (BioGRID) [PMID 33961781]; UQCRH (BioGRID) [PMID 31536960]; VCP (BioGRID) [PMID 31536960]; VDAC2 (BioGRID) [PMID 31536960]; VDAC3 (BioGRID) [PMID 31536960]; WWOX (BioGRID) [PMID 30619736]; YARS2 (BioGRID) [PMID 33961781].
BCKDHA interacts with ZBP1 (IntAct/BioGRID) [PMID 30833792]; ZNF444 (BioGRID) [PMID 33961781]; ZNF782 (BioGRID) [PMID 31536960]; ZNF785 (BioGRID) [PMID 33961781]; ZRANB1 (BioGRID) [PMID 33853758, 35944360]; ZSCAN5A (BioGRID) [PMID 33961781].
BCKDHA is affected by (R)-lipoate (IntAct) [PMID 3593587, 10745006, 14681455, 17329260]; FAD(3-) (IntAct) [PMID 3593587, 10745006, 14681455, 17329260]; thiamine(1+) diphosphate(3-) (IntAct) [PMID 3593587, 10745006, 14681455, 17329260].
BCKDHA is in a complex with BCKDHB (IntAct) [PMID 3593587, 10745006, 14681455, 17329260]; DBT (IntAct) [PMID 3593587, 10745006, 14681455, 17329260]; DLD (IntAct) [PMID 3593587, 10745006, 14681455, 17329260].